# PMC6547541-13059 2019 1713 MOESM2 ESM.xlsx-Betw DN-Unnamed 29

Organism: Homo sapiens
Source: Enrichr library Rummagene signatures
Set type: gene sets mined from supplementary tables of open-access papers
Resource: https://rummagene.com/

Labelled down (244):
SMAD1, E2F3, SZT2, SRSF8, HNRNPCL1, PIR, MYBBP1A, TGIF2, KHSRP, SNURF, IRAK1, RBM39, SPPL3, RNF144A, TRIM32, SNRNP70, LMO4, POLR2A, BUD23, HCFC1, NAA60, SFPQ, GRB2, ZNF207, SIGMAR1,
XRCC6, TAF11, GREM2, POLD4, PKHD1, PRSS1, TTLL3, MTA2, RPS23, MNT, HSBP1, RAB6A, ESR1, GTF2H4, MNDA, HMGA1, MED1, KCNS3, RBPMS2, MYO1C, E2F1, MECP2, PLCB4, SYNPO, PAWR,
CXXC5, SRCAP, TFE3, YWHAQ, TRIM25, SCRT2, RUNX1, PRKAR1A, MAF1, ERG, NFE2L2, TP53INP2, SIX2, SMARCC1, PRSS3P2, S1PR3, FEV, HNRNPC, DDX12P, NFKBIL1, ZNF592, PIWIL2, NSD3, FZD2, RALY,
SLC16A9, HSF1, SEMA3E, EXOSC5, PCSK1, GCSH, SNX6, UBA7, NR5A2, MYD88, PTPN22, YTHDF2, CDK9, MAP3K5, PGD, HNRNPR, SMARCA4, TMEM203, HEXIM1, SRPK1, SEPHS2, SREBF2, TANK, ERF, MSX2,
MED15, SPOP, RHOG, DDX5, NUP85, MPZL1, SYT13, TICAM1, PINK1, CDC34, DDX11L8, TAF6, PTRH2, CAVIN1, PSMD2, ZNF219, DVL3, RAB6C, NFYC, POLDIP3, DDX11, NUCLEOLIN, HNRNPUL1, RUVBL2, USP16,
SFRP5, MAGED2, DDX25, SIRT7, ETS1, HIF1A, KCNA3, HNRNPCL4, MMP11, SMG5, HEYL, ESRP2, RALA, F2RL1, SHROOM3, TGIF1, SLC9A1, JUN, UBAP2, SUPT4H1, OVOL1, HSPA8, PIM1, PIGS, FRMD8,
DNAJC1, NFKB2, TCF3, WDR1, GATA2, CDX2, TRPV4, RBM14-RBM4, ZNF593, RAB6D, THOC5, RAB11B, MAN1B1, NEUROD1, SKP1, JUP, PPRC1, ZNF880, YAP1, GRIN2A, NPNT, RAB27A, FKBP8, MMP2, PBX1,
RNF40, SRSF9, RNF25, RBM15B, RPS2, PSMD3, TCIRG1, SSB, MATR3, PRKRA, TRIM38, PRSS2, SNRPN, HMG20B, LUC7L2, SOD2, TRIM9, FRMD8P1, GHSR, LEPR, HNRNPCL2, NOTCH3, IGF2, LAMA2, NSG2,
SDF4, POLR2H, TRIM26, MORF4L2, ZC3H12A, RELA, HGS, PRLR, ESRRA, HAP1, PNRC1, NR1H2, ERBB2, PYHIN1, CRK, SAFB, EIF4G1, MED12, SMAD6, MCM3, NUP88, TAPBP, TNIP1, KCNH1, IARS1,
LMNA, SDF2, INSM1, DNM2, SLC22A16, OTUD7B, PSMD7, SNCA, ENC1, SELENOT, LDHA, ZNF444, PRSS3, RBM14, FARSA, NR1H4, SMO, RAB2A, PSMB10

Study: PMC6547541
